# Unchar-9 iModulon

Organism: Bradyrhizobium diazoefficiens USDA 110
Source: iModulonDB, dataset modulome
Method: independent component analysis of an RNA expression compendium
Expression variance explained: 0.13%

Member genes:
- blr2337
- blr7680
- blr1732
- bll6516
- bll6404
- bll6838
- blr0028
- bll8229
- bll6402
- bll8179
- bsr0004
- bsl5082
- blr8219
- bll1697
- bll0042
- blr6214
- bll8055
- blr6215
- bll8202
- bll0053
- bsl1596
- bll6849
- bll4385
- blr0077
- blr1765
- blr1635
- bll3111
- blr1813
- bll2138
- bsr1962
- blr0164
- bll2319
- bll6940
- blr3548
- blr7836
- bll8026
- bsr5054
- blr4264
- blr1879
- bll0292
- bll7025
- bll0021
- bll1648
- bsr0350
- blr3414
- blr2053
- bll1008
- bll5145
- bll3365
- bsr1982
- blr1866
- bll0069
- bll4970
- blr3719
- bll6847
- bll0826
- bsr0036
- bll5282
- blr1613
- bsl1651
- bll6392
- bsr4668
- bsl8305
- bsl1937

Regulator: Unchar
Function: Unknown
Category: Uncharacterized
